Organism: Homo sapiens
Source: Harmonizome dataset LOCATE Curated Protein Localization Annotations
Set type: cellular component
Association: protein-cellular component associations from low-throughput or high-throughput protein localization assays
Measurement: association by data aggregation

Genes (3655):
KANK1 PNMA1 BRSK2 NAPG TNNI2 PTS H6PD ARPC1A EIF4H PPP6R1 GRIA1 ERAP1 SMG1 STK26 HLCS S100A2 HPS5 C1D PLCE1 SLC26A9 TGFA NT5C1B-RDH14 IPO4 RAP1GAP HPRT1
ERC1 HSPA8 CTH TUBD1 PMEL VPS11 UPF3B NCK2 PFKFB1 PRRC2C PPP2R5E DMD POLI CDK14 HOMER1 STXBP2 GAS7 SSH1 UCHL1 FAH NAP1L2 PPP1R7 NPM2 ESPL1 RADIL
LRIG2 EIF3H HNRNPK HDAC7 TESK1 MAN2C1 DNAJB6 HTT IPO5 CYLC2 TMSB4Y AQP2 SPRR4 NFKBIA MATK CYTH1 WARS2 BRD2 CRY1 IFT88 DPYD ARHGAP17 ARPP19 BYSL AP3D1
SEC24D CTCFL TYMS RIN1 DDX56 RABEPK ARID1A DEFB4A ISG15 ARHGEF6 KLHDC1 ABI3 CDC37 RPTOR NAA20 ARHGDIG INPP4A ELANE CPNE6 DCAF7 BTBD2 RAD52 CD37 CNOT8 CABYR
CLDN14 PGAM1 QKI PPIL2 CARD19 PPFIA3 SLFN13 AP3S2 MSRA PCM1 ATG5 CHIA AP3B2 RABGAP1 TPSB2 ELK3 TPR GOT1 SH3GL2 PMM2 CNDP1 TPMT CSTF2T CCT4 PLIN3
IRAK1BP1 CLOCK CFAP91 PCNX4 MKNK1 STX7 RUSC1 TRIM24 NT5C1B CDH1 PRKRIP1 SGCB FNDC4 ARHGEF1 CDR2 ODAD4 SPRR3 CTSB NR4A2 GORAB KPNA5 CRTAP GNG12 SMURF1 PSMD5
ARCN1 PANK1 PSIP1 DUSP10 PTPN5 CRYBB1 CUL9 RRM2 VMAC ANKRD2 ELMO2 CARD10 PTTG1IP SLA MYL12B PPP2R2C RBCK1 CNN3 TRIP6 DIDO1 APOBEC3A GAS2L1 FCHO2 SENP6 ZFP36
CAPG OSTM1 RAB3GAP2 PTPA CATSPER3 NOSTRIN NGB PGPEP1 ZNF853 PRKDC PLCL2 POU3F1 HINT1 CD2AP CHMP3 GNAI2 SURF6 BCL2L11 ACLY PDZD2 MCL1 COA4 UBASH3A YY1AP1 FKTN
SMURF2 RRAGB HPCA COPS5 PRTN3 RPS6KB1 PRRC2A MPP3 CHAF1B ATG7 KBTBD4 AIMP2 PDE4D PAPOLB TNNI1 DNAJC6 RNF7 SENP8 YME1L1 RARB MYO7B BMAL2 CSRP3 AHI1 DCT
DUT PSMB6 GAP43 SNAI1 IRF8 DAP FBXL5 EEA1 RPL23A NUDT2 SPATA2 OSBPL9 SIN3A PPP2CA PARVB NXN LOC145783 SORD HNRNPH1 AKT1 MYH11 TUBB4B KCNN3 PLCD4 SPINK4
AIMP1 CACNB4 RPGRIP1 OTC ANK1 PPP1R8 ETNK1 MROH8 MARS1 MOV10 C1QBP SERPINB2 IRAK2 USH1G ARRB1 HBE1 KIF5A RPA3 SNTG1 HBD UBAP1 S100A12 BRCA1 CEP250 PKM
SYN3 URGCP HIVEP3 SPRR1A MYO5B CD274 DTX1 KLC2 NFAT5 GP2 WHRN VBP1 TUFT1 DGKG MPI DIAPH1 CA3 CARD14 HNRNPF RRAS2 PEBP1 KLHDC2 KRT32 DRC4 RNASE2
CALD1 NECAP2 SIPA1 ZNF34 IGF2BP2 RAB39B ATM RAB3B CPO TBX20 EID2 PCSK4 MYC STK4 ITGB1BP1 ULK2 AP2A1 GGA3 VAV2 HABP4 MORC1 TRPM1 SEC13 RAP1B TCOF1
SRSF1 E2F1 PLXNB3 HADH STXBP5 SERPINB10 PMEPA1 EIF4ENIF1 VCP GSPT2 RAB27B EIF2B4 CALY PTPN18 DYNC1I2 SENP2 ACTR1B RASL10A CBLB BCL2L14 CRK TBXAS1 LSM3 GLRX2 YAP1
RPE ENDOU MCM3AP OAS1 NRBF2 UTRN SHOX CDKN1B DNASE1L2 KIF1B ARHGEF12 ANXA4 SPATS2L ASAP2 DHRS2 LDB3 TRAF6 GSTT2 LSM6 COPA PKD1 MAP1A YTHDC1 ITGA1 DNPH1
UGP2 IL18 HSFY1 LLGL1 IGF2R NRK CALCOCO1 ADAP2 RGN PFDN4 MAPKAP1 TFG APOL6 SBF2 IPO8 BNIPL DAB2 TGFBR2 SMAD6 DDT NEIL2 MTPN S100A6 PALS1 PLAA
GSPT1 XBP1 PEX5 EIF2AK1 STARD5 NR6A1 CAPN5 FH ETS1 SETBP1 ALDH2 BBS1 EIF2B5 COPG1 SAT1 PITPNB CLIP2 DLGAP5 GMDS CNBP BCL2A1 SERPINA3 PRKCA SNTB1 TUB
NUBP2 SEC23B PRC1 PIWIL2 HDAC5 TOB1 IRAK1 PLCB3 ATP2A2 RABEP2 PML ALAS1 EIF3D CARD11 NPC1 AGO1 VAV3 OBI1 HPGDS RPL10A RANBP3 CYTH2 ARAF LMAN2 SSX2IP
EEF1B2 RSPH6A PAG1 SPATA6 YES1 ADH1C NFKBIB PSMB2 COG1 MYH6 SAMSN1 ERLIN1 MAD1L1 ISCU CRCP THRB LSP1 PPP1R9B AKAP8 GET3 TNPO1 ELF1 PHLDA1 RFK BMP6
AKAP14 DNAJC7 DCPS CRIP2 TSPYL1 TRIM25 PSME1 KIF2A CD2BP2 NEDD9 SMPX ZIC4 IFT46 RIC8A ATP6V0A4 CHN2 PPP2R2A GEMIN6 AGO4 MAPK1 PRDX5 THOP1 BCL2L15 PAK1 CDC42BPB
SRPK1 SCGN KPNA6 MED22 PSMD4 PHLPP2 VPS33A MTR TOP2B GCSAM MPHOSPH8 PFDN5 DYNC1LI2 GDPGP1 EOLA1 FBXL2 KLK7 CCDC9 AKR1B1 SYT5 PSMD2 LALBA MAT1A TREX2 APOL2
EIF4E AOPEP GSTK1 PEG10 U2AF1 SYK IPO11 MTAP GOPC SRGN DYNC2LI1 TESK2 KRIT1 BPIFB4 AHR PRKN CDK16 MIOS DNAH5 PIN1 CNOT7 LMCD1 PHKG2 ASCC1 PPP2R5D
HCFC1 PTRH2 HNRNPA1 MYO9B ID3 ABCC1 IL15 ATG4D TSPYL2 NT5M NME1-NME2 AMACR PLA2G7 EPS8 PPIL1 EIF1AX NREP VHL SHROOM3 RENBP EIF4G1 OLIG2 DOCK8 CITED4 NRGN
PAIP1 KRT23 USP16 NCF2 APEX1 PTK2B SRP19 ARL6IP5 XIAP BRCA2 RANGAP1 GPBAR1 CHMP2A TDRD7 LRPAP1 TACC2 ARPP21 DCP1B ILF2 OSBPL5 MPG RASA1 UBA3 TRIM55 OIT3
KYAT1 DVL2 NPHP1 GATM BIN1 ABLIM3 PABPC5 FUBP1 VGLL4 GP5 EIF5A MOS PSMD8 MME HSPB8 MPO KCNJ16 HNRNPH2 TRIM13 CCT6A HHATL UBN1 CNKSR1 COLEC10 ADPGK
ZCCHC17 PPARG CTBP2 THOC5 ATG10 QDPR FNDC5 SIRT1 OLA1 SCNN1G RGCC PSMA3 BRSK1 SENP7 LYSMD3 APOBEC1 SYPL1 LDAF1 MAGEC1 FBXL16 CBFB DLG3 CUL1 AMH PTPN1
FBXO21 CARD8 TMOD3 KCNIP2 LATS1 CAPRIN1 TNIP2 CEBPB STC1 MCTS1 CDKN3 TH DDX43 ACAT2 PSPH NHERF2 DBI PRKCH NAT9 GSN HMGN2 STX8 SNAP29 ATF4 PNP
KIF13B PAN3 PSMD11 POLR2M NOS3 NOS2 AP1G2 PMP2 MAP4K1 ST13 FN3KRP KAZN AP1G1 MYD88 GSR GAK RUVBL2 BCAT2 RBFOX1 ANKS1B FAM135A CDH4 EGFR SNAPIN RHOF
SULT1A1 MPRIP PMM1 DOCK1 G3BP2 WDR5 MFGE8 RANBP2 PIP5K1C CDC16 CDK4 EPB41L4A EIF5B DNAJB5 SNX15 TPM3 GUCY1B1 CAPN1 TRAPPC4 MSN MAB21L2 SOCS5 FBF1 PSMB7 CHP1
STAU2 MT3 NPEPPS CIAO1 ARID4B HNRNPD SEPTIN5 SHB RPS6KA3 ASCC3 BNC1 BCR FKBP5 CDC20 TNPO2 PSMD14 GTPBP1 SEPTIN2 RAB5A CABIN1 PGK1 DYRK1B WSB1 MAPK7 CTBP1
PAK1IP1 TAGLN3 BIRC7 IFIT3 DAZ2 PUM1 FABP2 AOX1 HSPA9 INTS11 ARG1 TRIM35 ANXA3 WAS PTP4A1 RAB11FIP1 PTHLH CALR RAB23 TRIO DAZ4 NFX1 RPS14 FKBP8 PSMD12
NDUFC2 OPHN1 GPSM2 NDE1 PDE7A OPLAH BLVRA KRT13 SLF1 PCP2 IPO13 ABLIM2 FANCC ARL6IP1 CSTA E2F5 MPP1 HAX1 EEF1G RAC1 MAOB RIPK2 TAX1BP3 UNC119 SH2D1B
HOXA9 LBH MTMR10 BRD1 RAB3D SS18L1 AHCYL1 HDAC9 SENP1 ENO3 TKTL2 NMRK2 USP9X GNAO1 RAB1A MAP3K14 ARHGEF7 DNM2 RACK1 STAT2 DPP10 ENOX2 TNK1 SRP72 PIK3AP1
TRIM27 RAB17 PRR13 TBPL1 OPTN CCNQ JMJD7-PLA2G4B NCALD RHOT1 SPATA7 LGALS2 HCK KIF9 ARHGEF11 AIPL1 CALM1 CTNNAL1 DNAAF4 PTF1A SPTBN5 PPM1B GOLGA4 HRAS PARD6B PRMT1
MEST SULT2A1 HERC1 AGL CCNA1 E2F4 GLIS2 PLA2G5 IKZF1 GLI2 ITPKA PPP2R5B CLIP1 ELMO3 RGL4 MAX RBP2 POFUT2 TOP2A MAP4 BAAT MSI1 AKT2 KIF2C ARF5
SAG GZF1 CEP57 DALRD3 CAMKK2 PARD6A ELP4 RASSF1 EHMT2 NEK7 KCNIP3 RAB3IP HSD3B1 ABHD14B TP53 TSC2 NXF3 AFTPH ATG4A AMIGO2 MAPT FASN IDE NUDT14 UBE2I
CHMP4B EED CLINT1 EXTL3 NUDT1 ATP6V1E1 DTNA RNF25 FHL2 ITSN1 ADORA2A GNAS HS3ST2 ECT2 FOXO4 NEK9 NLRC4 GPRASP1 ACIN1 CREB3 APLP1 CACNB3 KHSRP SPAG1 KIF11
KHK ERBIN UBE2K UBE2V1 CRABP2 TOLLIP SGTA SPRR1B ADRM1 RNH1 MAP2K6 YLPM1 PLCD3 CHMP4A KIN RAB35 CRTC1 PAEP SDCBP TNFRSF6B NEFH GAR1 VPS52 TOMM40L NSD2
PTPN9 KIF3B RHOC DVL3 HAAO TRAIP PEX6 NUSAP1 GSDMA TULP4 SHANK2 CAST TGM1 LIMS1 PALLD PPM1A ADCY6 LRCH4 GEMIN5 CDC42EP2 SIVA1 NCOA7 FRMD5 UBC FXYD3
MFN1 PHLPP1 NT5C2 HYCC2 ARMC2 LOX STRAP CDKL3 DUSP18 DGKQ STRN3 CDKL2 MAP2 MTMR9 MTFR1L ALYREF DYNC1H1 ODF2 CDKN2C MAPKAPK3 PSEN1 MAP2K3 DCLK1 SEC23A HDAC10
NASP CHKA ESR2 MYH10 KLK6 IRF7 TXNRD2 PNMA8A IL1RN GPT DNAJA3 WDR91 DZIP1 PIP5K1A ATP1A1 SWAP70 LANCL2 COL18A1 EDARADD HAGH C1QTNF8 LMO4 UTP15 ANXA5 ORC6
EIF2B3 GNB3 MSI2 CCIN PRSS16 GINS4 GEMIN4 SMAD2 SUB1 IMP4 AZI2 EMSY RIPK4 CCL1 SCUBE1 HEPN1 PEX1 GOLPH3 APLF CDA CCT3 GSTZ1 HNRNPUL1 CTDSPL DNAJC3
IP6K1 ANKHD1 KRT15 MAPK8IP2 RPH3AL REL ATG3 HPCAL1 RAMP3 DGKI ROGDI COL6A1 SERPINB1 HUS1 AMPD3 PRSS27 NPTX1 FHIP1B ABL1 RCVRN NAP1L4 IPO9 SHPK ARF6 PCBP3
CCNB2 UBA5 AIF1 CPEB2 FBXW11 HNRNPA1L3 ALCAM SOCS1 CASKIN1 KRT85 TRIB1 KDM3B CSNK1A1L SNTG2 PSMA5 ACSBG1 DSCR8 SSBP2 SUMO1 ADK MYCBP ZAR1 S100B RNF208 IGBP1
PDLIM5 NME5 SLA2 SNX7 MAPK13 PAGE1 HOOK1 GZMA S1PR3 DDX47 TPI1 THRSP CEP97 GHRHR EIF2S1 HPCAL4 IFRD1 CPSF2 HERC3 BABAM1 GRAP2 NFATC4 MTCP1 RAB4A MYH2
PRMT5 BEX3 AKR1D1 CRABP1 TAP1 CPD PICALM LGALS9 USP33 SHOC2 PDC TKTL1 FXR2 PFN1 GNGT2 USP4 BABAM2 TERT ANPEP PTBP1 NFATC2 PSTPIP1 CTTN DNM3 MRAP
ALDH3A1 RAB18 TTC23L AP3B1 STXBP1 NFKB1 HSPA4 PICK1 ARVCF STON2 RHOH CDCP1 SULT1C3 CA6 GNAQ TRIM7 SIX4 RPL7 CXXC4 RPS3A SNX2 AR UROD LSM7 NEK3
PEBP4 CALB2 AKR7A2 PACS1 XRRA1 VPS13D SERPINB12 MLF1 UPB1 PER1 ODF1 MDK APBA3 SLC32A1 MARCKS ZBTB7A PREP ADSL HNRNPL HCFC1R1 CCN5 NPC2 SNCAIP MYO16 DUOX2
BAALC ITGA2 MON1B MYO10 GRSF1 RGS6 TRIM36 PARP8 TJP1 PSMB3 HSPB1 NBR1 UBE2L3 CELF2 GNG13 SERPINB7 IKBKE VPS4B PCNT TP53BP2 SIRT3 PRKAR2A RTL6 MT4 EEF1AKMT3
EPB41 KIRREL2 DGKD NBL1 XPOT MAP3K5 ACO1 PBK KIF1A TSSK2 UBXN11 TRIM44 ELAVL2 RPSA TOP1 RPS6KA2 SH3BGRL3 ACTA2 PCBD1 RPAIN LMTK1 USP25 VPS28 RGS11 YBX3
ATG12 DPH1 EIF2S2 AKAP1 FUS DISC1 SMN2 SNTA1 MTHFD1 SYNJ2BP MTMR6 ZCCHC2 ASIC3 GTSE1 ATXN10 TMPRSS3 RSL24D1 PTPN22 ZDHHC17 OASL ARPC3 MYBPC2 PAWR NR1I2 FRMPD4
RAB5B PAPPA FABP4 SPHAR NEURL1 CA1 FABP3 PCBP4 B3GALT6 CCNG2 NME1 AIM2 MAPKAPK5 DBN1 SNRPD1 CCDC6 ADIG PGD COMT ACAA1 HSFY2 MRTFB MYOM2 LYST TNPO3
NUCKS1 BAD GAPDH PLCD1 PPARA DPP8 AGPAT3 DUSP16 CAV1 DNAJB2 ANKRD23 OSBPL3 NUFIP1 GNAT2 SRY MBNL1 PDE4B BAIAP3 MT1X ADI1 ERRFI1 PPA1 H1-0 CSE1L ZFP36L2
BIRC6 ZNF398 GCK TIRAP SYNPO2 AKAP11 MYBPC3 ALDH1A1 TMEM50A TGM5 LMO7 WT1 RCC1L YARS1 ARRB2 CHM PENK GRID2 ZW10 ALDH1L1 S100A7 USH1C CBFA2T3 ZC3HAV1 CDC42EP1
PI4KB MAP4K5 RLBP1 AS3MT GUK1 BTBD19 EYA3 FXYD2 NUDCD2 AGTPBP1 NUDT11 OGG1 FAM9C ATP4A SLC1A1 PDIA3 CIT PPP1R13B CSNK1A1 S100A3 GGPS1 PHACTR3 OTP PAPSS2 WASF2
AKAP3 BLOC1S3 APOA1 SYNJ1 SNX5 DAB1 PSMB9 ARHGAP35 SUMO2 TNKS ACTR2 NDN FGL1 CBY1 STAU1 GMPS NSG1 EPN2 RNF112 EIF6 AGFG1 DAZL EPX YKT6 MARK2
FKBP1B FBXO31 ASB6 TNK2 BBOX1 MOK CTPS1 FAF1 SET MOB2 PDE5A C1orf116 PHPT1 IRF5 SESN2 XPO6 DDC FSCN1 LZTS1 MKKS SKP1 MTMR3 KIF20B SEPTIN10 HDHD2
NME2 GRAP MAGED1 OCRL FADD FXN NEDD4 SULT1E1 OMA1 MYO1B PLD2 CELF4 SGIP1 DDIT4 LIMK2 AICDA SUMO3 CDC7 EFS RANBP6 ARHGAP33 DYRK1A PRKAR2B DOCK3 SMG9
ADCY4 EIF2S3 ADPRH CASP8 GBP1 FILIP1 AIFM3 HSP90AA1 FZD9 GCLC EPHX2 IGF2BP3 EXOC5 AP2A2 TGFBR3 MORN4 NMNAT2 MRTFA WASL PTPN2 AGPAT4-IT1 SNRPF KCNAB1 GNAI3 PTPRE
VIP ICE2P2 MNAT1 ARHGAP5 PINX1 BRAP GRB10 CALML3 HYOU1 NLRC3 RAMP2 ELAVL1 PEDS1-UBE2V1 VAMP1 NUDC ZP4 C1QTNF6 IDH1 PSMA8 APEH GNAI1 TPM1 IKBKB RGS14 CAVIN2
AK5 KLHL1 HMMR EIF4A1 NAAA PTPN6 NLRP1 COG5 EIF4EBP1 TADA3 GTF2I RPL36A BLTP3B TRAF4 PDGFB GRHPR ASNS STMN1 NAPA ANKS1A HAT1 HECW1 ABTB1 CEACAM6 NLRP2
ZNF280D MIA2 BCL2L2 KRT87P MBIP RGS16 SERPINA1 NUDT12 ITGB3BP LCP2 CA13 ANXA7 COPS8 KRT37 FEZ1 NAT1 BFSP2 BID RNF39 CLTB TMSB15A OLIG1 CDKN2D UBE2E1 MAGEA4
DARS1 SERPINB5 HAUS7 UBA6 TMSB4X AEBP1 DEAF1 TWF1 RWDD3 CLK1 RNF4 PKHD1 PRKCE AKR1C4 LGALS4 MIB2 ANXA2 OAZ1 PARD3 CD3E SEC14L3 AKR1C1 DYNC2H1 SNF8 NIT2
ANP32A MOCS3 PRDX2 RPL10 NFATC1 UBQLN2 CASP7 GFRA1 ALAD NCF4 COG4 SLC37A4 UBD GINS2 CEMIP MCOLN3 SKI KLF4 NLRP3 RNASE3 SCAMP5 MUC1 UBQLN1 CRIPT RAD21
STARD6 ASPM CRYAB JAK2 EEF1E1 MTOR STK3 RALA PCGF6 CCT5 SPATS2 POLA1 ALOX12B HSPB2 INTS2 TPRKB MDFIC PRDX4 ORC3 TGS1 PAFAH1B1 NLK U2AF2 MAP2K4 CXCR4
HOXA10 ESM1 ARHGAP10 EPB41L2 AZU1 ARFIP2 NECAB3 TBCE ACTN1 TCL6 HSD17B11 CLC GART IRF9 NCDN NME3 GDI1 DEFB126 BIRC5 RBBP8 MYO18B NAIP FBXO3 ANXA11 MPHOSPH10
XPNPEP2 APPBP2 MBNL2 CDC25A DEDD SULT1A2 MYO1C ALPL TNIK GAD1 SNN CSNK1D EIF2A LAMTOR3 PPP4C EXOSC4 NKX2-2 PAK3 DGKA BLNK MYLIP CA2 CDC23 CAMLG CHAT
TNNT1 MICAL2 MOB1A GNA11 SERTAD2 HNRNPDL RPLP0 NUF2 GPT2 NBPF3 AKAP9 COX7A2 CALB1 CENPM GABPA RASGRF2 ERLIN2 FBXO38 SMU1 CYGB BTK SHMT1 RRM1 TMOD1 NBEA
GRIA3 FAS PAFAH2 CD58 SMAD4 SNX17 ACTRT2 VDR SSR4 TPP2 FAM184A NAT2 TARBP2 CC2D1A SORBS3 RNF2 FBXO7 AMPD1 EIF3C LMNA GRK1 DPYSL5 LHB BIRC3 FABP7
ELF5 NLN ABR MAT2A CARHSP1 SPTAN1 CABP1 CASP1 UBE2V2 TNFRSF10D DOCK2 COPS3 ASAP1 NOP2 CIZ1 ID1 WASF3 RNF123 WARS1 PPBP HAUS6 RBBP6 CKB GZMB RGS3
CAMKV CRNKL1 MAPK8IP1 AKR7A3 DAPK2 NEB PDE4A UBL5 CTNND1 NACA SYNJ2 WIPI2 CBR1 EEF1A2 NMNAT3 PDE8A HNMT IQCE PDE10A BCL2 NTHL1 NUDT6 MAPK4 CA10 XRCC5
URI1 TNNT2 KIFC3 PPP1R14C PTGER4 MVP KIAA1191 ADH1B PIM3 CHN1 CA8 FAM194C ALDH9A1 UCHL3 RAE1 SYNE1 TIAL1 BSPRY MAP3K7CL SLC10A2 CSNK1E PNMA6B MEFV UBE2D3 KRT10
MYH13 DST RRAGD STOM CAP1 SRM ADAR KLC1 CCAR1 RELB GPBP1 ISL1 CNDP2 ESR1 KCNV1 CAPN10 GSTO1 FGFR1 RAB9A FOLR1 YWHAQ C1QTNF7 LIG4 ICE2 PLK4
NUCB2 SPEF1 BTBD1 COPS7B MRI1 WASF1 DUSP14 ZAP70 AKAP10 CCNA2 PDCL FYB1 DRG1 OAS2 MAP3K2 GBA3 MYCBPAP FBP1 SCRT1 ASF1B DCP2 AHSA1 HUNK COG7 AGO3
FER SMAD9 IDO1 CDK2 RRM2B GTF2IRD1 CACNA1B CDK11B KCNK1 SUFU PRKRA RAB14 THRA JPT1 MEX3B MAP3K7 IL2RA MTA1 ARHGAP4 AP1S1 TOMM34 DCANP1 TNFRSF8 PTGS2 FOXO1
SYNRG BMF CD14 MIF DPP9 NNMT DCX TRIM14 PLA2G6 SCAND3 HOMER2 MRAS BIRC8 PDCD11 SOS2 SPTBN4 PRKAA2 RALGPS2 PEX19 ARL2BP TJP2 RPL3 ADCY3 CSDE1 CSDC2
FHL1 RNMT BANF1 USP24 SYNM ASB8 CERT1 ITK VCL SOD1 TERF1 PDCD5 S100A14 KLHL25 VPS29 EPB41L1 MYOD1 NEFM TANK GSTA2 TNRC6A SKIC2 CAT ECSIT STUB1
DUSP7 PKN2 APC ACYP2 MITF DAP3 PDE7B SPATC1L TNFRSF11A HYCC1 RO60 TMEM8B LMOD1 NAP1L1 GEMIN2 DBNL KIF17 MYO1F ITGB5 SCARA3 ASPSCR1 SEC24B RIN2 SCP2 MINK1
ACACA GFER NFKBIE NDRG2 CSNK1G3 PTPN14 TIMCC COP1 CLK2 TFIP11 IGHMBP2 RGS5 SUMF2 DTL PAPOLA FRAT1 DDX19B EIF4EBP3 RAI14 CAPN13 IARS1 CASP8AP2 MAPK8 CTNNBIP1 GALM
KNTC1 NAE1 PKNOX1 NSMCE3 PLPBP KRT18 HSPH1 CYB5R3 RASIP1 GALK2 PRKAA1 TRIM5 EPRS1 WIPF1 WEE1 TRIM23 PPHLN1 HERC4 CTSS NOS1AP PIN4 RECK OXSR1 EXOC6 SIK2
CAV2 DHFR CCT7 AKAP13 PRKCG PNPLA3 ACOT7 PSMB5 TP53I3 PRKCI UBE3A NRBP1 TRIM3 ANKRD37 NDRG4 MYO9A UFD1 RNF115 SMN1 PSMC5 SPAG16 CCNL1 RAB11FIP3 CIAPIN1 BCAS1
RNF14 CDK5 CDK19 SIK1 DCTN3 DEPTOR TCAP MLX ACTL6A ARHGAP36 GMFB GRB7 CACYBP CIDEB ANKMY1 TSC22D1 SH2D2A GLT8D2 EEF2 PSME3 ADORA1 CDCA4 PLAU TFF2 NOX1
DTD2 RASGRP2 VIL1 MAP2K1 TUT7 CHODL PTPN21 TOM1L1 KSR1 PPP4R3A ACTC1 MINPP1 FUT4 ATG4B UPP1 AMD1 LAMA2 MYO18A ADH7 RALGDS ILK HIF1A PSRC1 DFFB SGK1
CADPS WWTR1 EXOSC3 MTM1 AGBL2 MCM10 ERGIC2 LAMA5 IFT122 ETHE1 ZFAND6 DCBLD2 PYCARD RBMS3 CD79B TAB1 EXOC7 PMS2 RCHY1 IFIT1 EXOC8 JAK1 SOAT1 MAP1B FES
SIM2 ARFIP1 MAP3K3 PRKCB CARS1 GIMAP5 DGKB PPFIA4 SYMPK SELENBP1 ADH6 GSTM3 TPT1 MOAP1 BPTF ANXA6 FYN CAMK2A AP1S3 UBE2D2 GLOD4 OGT SMC4 RHOBTB2 ME3
ZNRF4 RPS6KB2 PRPS2 SLC2A4RG GSTT1 GLTP LIMK1 MAP1LC3B RBP4 GSTA4 STX16 CERK TXK UACA SLC6A4 ENAH EIF3F ALDOB BRINP1 PCMT1 CXCL11 PI4K2B GTPBP2 AMBN CITED2
PTGES2 MT1A CACNB1 SNAP23 BAG6 TFF1 SNAP91 AGAP3 DSP BCL7A NCS1 MTTP GNAZ SEPTIN1 BUB1B CD40 APBA2 LY96 MAP2K2 CAMK1 CRTC2 AFDN PABPC3 TXLNB MEN1
PDHB SERPINB8 PARG ITGA3 NES ACOT11 CDK1 NUP43 PLCZ1 EYA4 MUC6 DAZAP1 TYMP PPP2R2B GBF1 PFN2 SULF1 RND2 PSMA4 COG6 ADGRB1 MYL6 ANXA9 ELMO1 CAMKK1
OSBPL6 AASDHPPT DIAPH2 SEC31A PPM1F SDCBP2 SNRPB PJA1 CDC42SE1 HAP1 AFP MAP3K20 GPR143 TOM1 ZBTB17 MYO1E GPSM1 GBP4 TUBA3C FANCG TACC1 VASP STAB1 ILF3 CUL2
BLVRB INPP5B ETV2 SRI RPL22 FBXW7 CCT2 PSME2 CNTRL XDH CBS RUFY1 SYT11 PTP4A3 PHLDA2 COLEC12 GNE FSCB KRT8 STK11 AAGAB NCAPD2 ABLIM1 SNX1 LTB
BCAS4 INMT BLMH PDE6G MIER1 BCO2 RRAGA CSK TSN ME1 YWHAG DOK1 CDC42BPG DAPK1 FBXL4 DUSP3 GRN PPIH IRF1 SRP14 MYL4 HDLBP PRKCZ PFKL PTPN4
TACC3 HSPA1L GRK6 MAP4K4 PTGES3 GABARAPL2 RIPK1 FECH BOLL KLK10 CHUK MARK1 NCAPH STAT5A GABARAP NRG1 TOP3A EPB41L4B PLA2G1B DACH1 SNAP25 CAB39 TMPRSS11D HSD17B1 AHCTF1
RAB2A CDC27 KHDRBS1 MX2 CLEC11A BAIAP2 EEFSEC DYNLL1 SRC NFYC TRIM22 AFAP1 ATP7A RC3H1 UBL3 DNAI7 BICD2 NTAN1 TTPA CLMN PDRG1 TRIM54 OTOF FAM9B UHMK1
ATE1 BMP1 GC EPB42 ACTN2 MCC MACF1 DLL1 VPS36 FLNC AGBL3 DCK ACSS2 FBXO2 GK DCLRE1C CRIP1 ANP32E CCL27 SLC14A2 NUP98 FTCD ARAP3 CEP20 CDKN2B
KCTD11 PQBP1 ALPI CAPN3 CDKN1A CSTB NEURL2 VPS37A GPRASP2 AP1M2 AKR1E2 PDCD6IP TLE1 CUL4A STAT4 CTNNA2 CCM2 MAZ CYB5R4 MLLT10 DNM1L MAP2K7 CNOT2 VAV1 BANF2
S100P CREB3L3 NFATC3 DDN SLC30A9 ALOX5 CASP6 ACOT1 KRT4 TSG101 IGLL1 PDE11A PLEKHA1 PCBP1 FKBP3 EIF2B1 RBL1 BCL7C GNB5 FRAT2 PVALB CD44 PGAM2 KCNIP1 NELFB
UBA2 SVIL DCTN2 HARS2 APBB2 ACOX1 SRP68 TPTE2 ABCG1 RREB1 RAB11FIP2 SOX13 RGS10 HTRA2 DICER1 SYT7 AP1S2 LPP GSTM4 LTA CNN2 RERG SALL1 GPS1 PIAS1
PRPF4 GGT1 MAP1LC3A KRT3 DDAH2 SNX6 TUBGCP2 NRIP1 CDC37L1 SGCD ACTA1 EIF5 OSBPL1A A1CF SEC14L2 CASP9 FKBP4 ARHGEF4 MAF1 CLASP1 HOXB6 GRIN2D DNASE1L1 APBB1 CDK6
STRN4 SNUPN ATP4B PNMA2 ITGA11 PADI2 NT5DC1 CDCA3 DTNB CADPS2 VPS16 ERC2 XPO7 INPP5K PIK3CG MMRN1 NOLC1 CTLA4 CLIC4 ADH1A PDE1A SEC24C TXNDC2 CCAR2 DDX3X
NME8 VCPIP1 RAPSN PTPN7 EEF1A1 AKAP8L OAS3 COPG2 NUP58 ACTG2 SURF4 VWA5B2 NEFL STAMBP DRC7 IGFBP3 ZRANB2 SNX10 DTX3 RTCA CDC34 ODC1 CFAP43 LSM1 PCNA
WDFY3 ABCE1 MAD2L2 SPAG9 MAGI1 PRKAB2 PLEKHA3 PRKCQ SLBP COQ5 SNX9 EIF3L GMEB2 ADH5 CDC6 GOLGA3 PHF19 DAZ3 UBA1 PRSS21 APOE EIF3A ANKRD27 MAPK3 CFAP263
CUL5 RASGRF1 SOCS2 LGALS3 KRT83 NRIP2 H1-6 IGFBP7 MAPK12 RANBP1 ACTB SNRPB2 CDK5RAP2 GOLGA7 UBIAD1 MYO1A AATF GDI2 PDPK1 QSOX2 CCNB1 SH3BP2 NT5C3A MAGI2 ZRANB1
HDAC6 UBE2B NUP155 MSTO1 EBP CSRP1 SCRIB IREB2 POP5 CBL NUP50 HDC TST ENSA TNFRSF10C NF2 SFN PARN PITPNC1 KPNA1 GTF2H2 SSH3 TXNL1 PARD6G HMGCS1
MPHOSPH9 CTSG SEPTIN3 MYO1D BAX ALKBH3 RNASEL EML1 PBRM1 GRB14 RFXANK CLIC5 CAMK2D LACTB CDK7 PRNP PTPN12 EPS15 MDM2 FSCN2 CSNK2B GIPC1 GRIPAP1 RAD1 CAMK4
CETN2 HEXIM1 STRADB CIDEC TIMP4 GRK2 NUDT9 ITPA CASP4 PPP1CB PEX5L PPP2CB GLI3 DPYSL4 TGM2 MTMR14 PPP3CA GEMIN7 APRT ZYX SHC1 YWHAB EML4 CASP14 MKNK2
CCDC91 CRY2 CA7 CSNK2A1 PSD2 EIF3J AIFM2 CFL2 ARF1 DDX59 SKAP2 ANKRA2 SCAMP2 WDR1 HDAC3 CASP3 TXN STK35 CDC42 AGBL5 DAAM1 PPP1R3D ZMIZ2 TESMIN KAT5
KIFAP3 CCDC184 ALOX15 ROR1 SERTAD1 NARS1 PRKD2 FZD3 CAMK1D CAMTA1 SCEL PLEC APBB1IP GTF2IRD2B PTPN13 OSBPL10 KEAP1 CDC5L BRWD1 GLMN CYFIP1 PRPH TCF12 DYNC1I1 SERPINB13
RPS27 MADD CDC42EP3 MAP7 CHERP PRKAR1B ACTN4 DFFA EXOSC5 TRIP4 MID1 CDK11A MYT1 ITGB1BP2 WNK1 OCM2 SCIN EZR DUSP13B RAN ARHGEF3 EGLN1 BTRC STARD3 CDK9
TSC1 PLK3 NET1 EXOSC1 RNF32 CHMP2B ID2 SPIN2A HEBP2 ASB2 SERBP1 PTK2 ICAM1 CLIC2 TMOD2 IKZF3 L3MBTL2 TARS1 PANK2 EXOC1 TBCB TSC22D3 TRAF3IP2 NRL NUP54
TIGAR BCLAF1 ORC1 EDF1 NSF CNMD YWHAH PAX6 EEF2K HAL PHKG1 LGALS1 RGS7 PRKD3 TXLNA TRIM41 UPF3A CDH22 MAPK11 TLE2 BHMT INPP4B LYN APOL5 PACSIN1
PPIC ATP7B OTX1 GABARAPL1 AIRE GCOM1 VPS18 CAPZA1 ERBB4 DPP7 UBE2G1 PTPN11 FLG ALDH3A2 NEK8 BPY2B PDE4DIP PSMA2 GSTM2 DTNBP1 RNF34 GYS2 FAIM2 RRAGC RCAN1
SPAG5 NPRL2 AGGF1 IL1A ARR3 CPNE5 SH3KBP1 AP1M1 RIT2 ARHGAP8 RAB5C TRAPPC8 DGKZ PRICKLE1 SBF1 SLC18A1 PAIP2 PRDX6 PRKACA HK1 BAG1 XRCC6 PCYT1B CRH SEM1
INTS7 ADCY2 COPS6 CDK2AP1 COX4I2 RAD51B CLN3 SIAH2 SULT4A1 ITSN2 CAPS MBP SAFB2 ARHGEF2 DNMT3L STAM PSMB8 MGMT FXR1 ARHGEF10L HSP90AB1 ATF5 FAM107B PLEKHH2 IL16
GUCY1B2 TJP3 SPG21 MANF SPRY2 FBXL18 MDM4 SIRT2 CNKSR2 DYRK3 IGF2BP1 STXBP6 C6orf62 EXOSC2 PDCD6 DNAH3 GAB2 ARHGAP12 MALT1 BCAT1 DPH3 HMGB2 PI4KA SLC25A47 IER3
CASP2 PTP4A2 SYNE2 HMGA1 KRT38 EPN1 PSMD9 EXOC4 DEFB1 RIPK3 ASZ1 TRAF3 NOVA1 KCNIP4 NUMBL LYPLA1 ADAP1 CKM FZR1 PLA2G4F FOLH1 CMAS CABLES1 RBMY1A1 GMPR2
APP SRPK3 FBXO5 FHL5 AUP1 MAP4K3 FBXL7 AFG2A DUSP15 SRPX2 PITPNA SMAD5 TIFA SEPTIN4 DDAH1 BFSP1 FBXO30 NCF1 BAG3 DAPP1 CCND2 ACOT12 RAB10 BRAF VPS39
NSFL1C MTSS1 HOOK3 FOXM1 FGF1 PSMC1 CNTN1 RCBTB1 UBL4A GNG7 BBS5 MLXIPL JPT2 DKK3 RALB RBX1 UQCC1 CARD9 GPN3 RNASET2 MAP4K2 COPE MYO6 ASCL1 BEGAIN
AXIN1 TRIM69 ATXN2 KCNAB2 TTLL13 GPN1 ZMAT3 TRAPPC11 RAPGEF1 UBE2A STK24 MAMDC4 ARF4 VPS26A PLK2 RETN TSNAX TXNDC17 DNPEP GSTM5 ZIC2 DLC1 DTX2 PLCB2 PSMA7
CFL1 AKR1A1 ALDOA RIGI SMAD7 PHACTR1 OSGIN2 PRPSAP1 SDS IPCEF1 NMT2 CNOT6 DGKH KIF3A BMX DDX6 CDC45 ALDH1A3 DAPK3 APIP CAV3 NKX2-1 EYA1 RAPGEF4 FANCF
TRNT1 CALCOCO2 AURKA GSTM1 MTMR2 CTNNB1 SYNCRIP PLEKHA2 SH2D5 RAB8A GPM6B PCBD2 ZMYM3 SLK RPLP1 RNF216 DMPK ACTG1 PRKD1 G6PD SNX3 STRN NEU1 TAP2 RASGRP3
KRAS OSBPL7 PRICKLE2 OBSCN PKIA SLC6A3 NCAPG APBB3 RBP1 ANKFY1 PTPN3 CIP2A CCT8 S100A13 CRIM1 DYNC1LI1 SPIN2B SYS1 ACOT8 PHB1 RPS3 CYP19A1 CORO1A RHOU PRMT3
PCBP2 PIDD1 STON1 GRK5 CLTC VCX3A SINHCAF MAPKAPK2 TPMTP1 CYCS ACYP1 PCSK2 CPEB1 BBS2 NLRP6 RTKN KLK9 SARS1 KIF25 SEMG2 PTEN BNIP3L TLR1 HNRNPC PNMA3
TRPM3 MARK3 PHYHIPL FGFR2 AXIN2 DIABLO MAPK14 FGR TRAPPC14 ADAMTS13 SOCS7 CACNB2 CCDC18 UBE2G2 COMMD4 FMN1 KIF5B G6PC1 BIK NT5C1A DDX4 SCAMP3 RABGGTA WDR44 TMEM9
MMP28 SCRN1 AFMID FKBP1A HSPB9 N4BP2 BACH1 PREX2 MAPK9 APOBEC3G HNRNPA2B1 ELP3 ZPR1 LCP1 SLC8B1 ZWINT LRRC58 GSTA5 TRAF7 PRKX SRPK2 VSNL1 TUBA4A MAGEA11 RHOA
DBNDD2 BASP1 SLC25A24 PPFIA1 GEM STAT5B MX1 RAP1A PLK1 FBXW2 HOXB4 AKT1S1 CDC25B ANXA1 TOB2 RANBP9 MOB1B RABEP1 MAP3K8 CCS DDB1 PADI1 ARFGAP1 TP53TG3 VPS35
UBA7 HDAC4 DLEC1 KCNAB3 PARK7 CDC123 PRKG1 MAPK10 ECPAS INTS14 WNK4 MAPK8IP3 PKN1 PPP5C RLN2 DMTN PPP6R3 BEX4 BMAL1 TRIM37 COPS2 BACE2 OXR1 KAT14 C1QTNF9B
DTD1 CPNE3 KCNK4 EDC4 LORICRIN GK2 EXOSC9 PATL1 SLC2A12 PANK3 ADSS1 MAGOH NGRN DCTN1 PEA15 NR3C1 HBB CELF1 CAPRIN2 RDX DNAJA1 TTN MAF SERPINB6 TRPC4AP
EML2 BIRC2 KRT35 OTUD7B AP3S1 UBR4 RAB8B FABP5 LOC101930241 KRT81 RNF11 NQO1 PPL NFS1 HSPA1A SIX5 WDR48 CASP10 SEMG1 PDE8B CCND1 CYP21A2 LSM5 RPS6KC1 FGFBP2
AGAP1 CTNNA1 REG3A PPFIBP1 ALOX12 MYO5A XPNPEP1 TRIM16 SPAST PSMA1 PYCR1 PAK6 ALOX15B SNX12 RNF146 TRADD ADH4 RARS1 ATG16L1 KLHL41 XPO4 CASK ISCA1 WDR33 GBP2
UTP11 CTSE AK1 PKP4 CHEK2 MAP2K5 IFIT2 SNTB2 PPP1R9A TKT YTHDF3 CRKL NDRG3 RPS6KA5 CAPSL MS4A3 N4BP3 ADORA3 ARFGAP3 ILKAP MOB3A CYTH3 RANGRF RNF114 FLCN
ATN1 TLX2 CAPN2 PPFIA2 CSTF3 DRC3 IRF4 SEC23IP STAT1 CAMK2G PDXK PPP1R12B TRIM21 CYFIP2 BCOR NAA15 G3BP1 CAMK2B JARID2 SORBS2 FGFBP1 CTAG1B FPGS RECQL5 HEBP1
GRK3 TUBB STAP2 MTMR1 UPF2 EMD OXA1L BRCC3 S100A10 DPYSL2 IMPA1 SMOX EYA2 GRB2 BCL11A HIPK2 PRKCD DEFA1 MID2 ALS2CL DDHD2 ZFP36L1 YWHAE DVL1 CCL20
LSM8 CCHCR1 GRIK1 ARHGDIB CRYM GIT1 STAT6 NANOS1 SRR MKLN1 ALMS1 TCP1 PPP4R2 IRX2 SCAMP1 CRMP1 HOPX PIGH GHRL DDX20 CIMAP1A PDCL3 HMBS ABI2 CARD6
PPP1R14B PRDX1 LRSAM1 NSUN2 PACSIN2 ANK3 TNFSF14 PLCB1 PDCD2 MED25 ARIH1 PHYHIP DACT1 MTF1 CCT6B TRIM9 CD63 MYO3A LOXL2 RGS4 TAB2 USP6NL PREX1 RAF1 RALGAPA2
GMEB1 SPEN CNOT4 AKT3 ZMYND10 CALML6 PIKFYVE TCL1A PSMD13 ROCK1 TXNIP EGLN3 CLUH MTRR AKAP7 APOL3 GCC2 NCKAP1 GDA ARC COX4I1 SYN1 AK2 ATF6B ADSS2
PPP2R5A KIF23 NPM1 DLK1 DAXX DNAI1 FPGT TGM3 FNTA HSPD1 BECN1 BDH2 ADCY5 CAPN11 RALGAPA1 TAX1BP1 NEDD8 TELO2 AGO2 KIF21A LGALS8 TYK2 FGD1 TIAM1 RNF144B
KRT19 LDHB TULP1 HFE S100A1 PCK1 SKAP1 CASC3 RASA4 ARL6 HPS4 ABL2 TRIM68 BLOC1S4 WWOX NSMAF MTA3 DYRK2 CYP1B1 CST1 GFPT2 TP53BP1 UPF1 ARHGAP26 EIF2B2
MAPK6 TPSAB1 TOR1A LOC344382 SULT1B1 CORO2B FNTB RPLP2 TWF2 PUS1 CPB1 ENO1 SPRY3 DAZ1 ZFYVE9 MTMR12 INPP5D SNCB PPP1CC IVL OXT NEK6 OSBP2 ATXN7 TGFBI
CD59 BCL2L1 NUTF2 TEC ALOX5AP VWF WDR24 RAD17 LGALSL NAA10 NUCLEOLIN MYH9 MCF2 LETMD1 BNIP2 BARD1 CENPU PLCG1 ARL13B CXADR SSH2 DUSP6 CPAP DCAF6 STAT3
HPSE SERPINB4 FRK STRADA ATXN1 SPAG6 PRKAR1A CDC25C CSTPP1 BCAR1 SLC30A4 PUM2 PDLIM4 ICA1 DIXDC1 CPNE1 MAT2B HSD17B8 AKAP12 ATXN3 GSTA3 MYBPC1 HDGF APAF1 EPM2A
IKBKG PTK6 IRAG2 IGFBP5 SPIN1 S100A8 RERE GBP3 AIFM1 SH3GL1 TUBB3 ACTR1A HPS3 HMGB1 RAPGEF3 RHOQ AKR1C3 PPIL3 AP2S1 SDCCAG8 FGF8 GLE1 WDR37 API5 ZHX3
ZNF410 SMAD1 SEC14L4 EVL SYNPO ZMYND12 ZNF622 SULT1C2 PAGE4 LMOD3 CREB3L1 ABHD14A KLHL4 IRS2 MDFI TYROBP DNMT3A TNFAIP3 CYB5A IFIH1 ACY1 NRAP CCND3 TBPL2 CPNE4
DGUOK ASB1 FOXP1 DLX5 STAMBPL1 FHL3 MARK4 DPYSL3 LAP3 UCK2 NQO2 LCK USO1 CHD1 DEDD2 BUB3 TDRD3 PLCG2 SERPINB3 FGFRL1 CYRIA ADPRS IGSF1 PIK3R1 HERC6
PKNOX2 HAO2 NR4A1 HAUS1 GANC PER3 TIA1 CORO1C ENO2 RUNX1T1 ARFGEF2 HPS1 BIN2 FOXJ2 BTG3 PPP2R1B VPS41 RAD23B BMP5 IPMK MTMR7 RSPH1 RASGRP4 EWSR1 ARMCX5-GPRASP2
DLG4 CNP PRDM2 CLTA BAG4 SPNS1 MYLK DGCR8 CDKL1 PSMC6 CHML RBAK-RBAKDN SART1 ANAPC11 NOD1 HSPA2 EIF3G PNPLA2 GARS1 ARL3 APC2 INPP5J RSAD2 SLC26A8 ACP1
FNBP1 PSMA6 TSPY1 UMODL1 ANKRD1 PPP2R2D PPP3CB AIP PSMD10 TLCD4 AJUBA YWHAZ KALRN TRPM7 STAM2 CLASP2 MED15 PYGB SMC6 CFAP52 DPPA3 STK39 GJB1 FGFR3 SNX4
NCOA3 TUBA1B NDRG1 CCL11 SMAD3

Gene list: cytoplasm
All of the contents of a cell excluding the plasma membrane and nucleus, but including other subcellular structures. (Gene Ontology, GO_0005737)
Link: http://locate.imb.uq.edu.au/searchpages/HumanGO:0005737.shtml
